Organism: Homo sapiens
Source: Harmonizome dataset Reactome Pathways 2014
Set type: pathway

Genes (10):
TRPC5, TRPC1, TRPC3, NTN1, TRPC6, DCC, TRPC4, TRPC7, PITPNA, PLCG1

Set: Role of second messengers in netrin-1 signaling
Link: http://www.reactome.org/PathwayBrowser/#/R-HSA-418890
